Organism: Homo sapiens
Source: ChEA3 tissue library, muscle
Content: genes co-expressed with the factor in samples of this tissue

Co-expressed genes (300):
FADS3 GPR153 PLIN3 CD82 MICAL1 FTSJ1 PPP1R14B TUBB6 SPATS2L HHAT PDLIM4 HES6 CCNY IFFO1 S100A16 VAX2 MAP1A CHRNA1 LDLRAD3 JAM3 VDR SFXN3 AQP3 GRAMD2B CORO7
CDC42EP1 PNPLA3 PORCN ARHGEF2 CLIC4 RGMB CDK2AP1 CH507-42P11.2 COMMD5 HEYL CDK5R1 PPM1F KRT80 CASS4 TUBA1A CEP170B KCNH1 TAMALIN PLEKHG5 TTC24 AZIN2 MYMK LCE3A STYK1 RASSF4
MTSS2 DEPDC7 THSD1 RIC8A SH3GL1 PEA15 MFSD2A BCL2L1 BOK AHRR MMP11 MRAS CCDC54 LSP1 ADGRA1 PLXNA1 FERMT3 CEACAM16 ARF6 FMNL1 DOK3 CDH15 ARNT2 CUZD1 DBH
SHF CHD3 ADORA1 ATOSB PLCB3 FOLR1 WWTR1 ADAMTS7 VPS37B IGSF23 SERINC2 JPT1 PRR5 NCBP2 C6orf15 TAS1R1 ARL4D DMBT1 TOR1A PLAU BCAS1 IGFBPL1 UTS2R FSTL3 SMIM3
UCK2 CD151 LZTS1 SCN8A CHST3 LOXL1 DYNC2I2 NTM ABLIM3 ECM1 CYSRT1 KRT8P14 S100A5 PURB RHOA SEPTIN9 DYNC1I2 PARVA STK38 AC010878.3 C1QL4 NES TRAF4 ELAVL2 NNMT
LFNG VCF1 STARD13 WDR5 MRC2 FYN ASH2LP1 SRPX2 CSGALNACT2 DLL1 ARPC4 ITGA6 NIBAN2 CH507-42P11.8 ALPL TNFSF4 SNX17 AC093616.4 SH2B3 PHLDA3 PRMT2 RASA1 OLFML3 VASH2 SYT8
RASA3 MYO1C C1orf216 SEMA4C DPP3 FN1 CNN3 RAB15 WDR46 NDST1 CYTH3 BRMS1 SEPTIN11 INF2 DDX27 ITGB5 CHST15 TMEM50A PON2 HSD3B7 OXCT2 TMT1B CLPTM1L MYOF DCLK1
LRRC17 CDC25B MICALL1 ADAMTS7P3 ITPA C10orf55 F13A1 ITGA4 PACSIN1 PGD SPARC BACE2 NCKAP5L GAL3ST4 SHC1 IFITM10 ADAMTS2 S100A4 SARDH TCTA GPC2 TGOLN2 RP11-295K3.1 KCNA10 AC009237.17
AC009238.7 CD63 CTSZ PDGFC PPME1 DUSP4 GALNT7 KLF5 SEMA7A TRAM1L1 CST6 RP1-186E20.1 DCTD NCDN CASP3 PHETA2 ACTN4 FAM3C TUFT1 UBE2Z PIPOX FDPS ATP1B3 TBC1D2 ADAMTS14
TRAM2 CABP7 CAV1 EMP3 MAP3K7CL CSDC2 PRELID1 MAP4K4 MGAT1 PPP1R18 TMEM169 VKORC1 COMT TRAF7 CCDC137 TP53I3 PTTG1IP KIF5B PAPSS1 PNMA1 SLC31A2 FRMD8 PRUNE2 SIK1 PKP1
BICD2 CXXC5 RAPSN RP11-1166P10.1 TSHZ3 CORO7-PAM16 EMB VAMP5 ST8SIA2 PRDM8 NRXN2 HARS1 LIMS4 RAP1GDS1 MXRA7 FRMD6 RAB35 CFL1 LMNA PFN1 STK10 SYDE1 VAV2 TRIM8 MYCL
RUNX2 EVC RHBDF1 RCN3 RNF182 NQO1 OSBPL3 MAMDC2 ANKRD13A STX2 COPRS CDK18 SIX2 KCTD5 CAPNS1 ITGA3 ACTR3 CCIN ATAT1 MAP3K7 CTD-2195M15.1 TMED9 CHIT1 SLC4A2 ACVR1

Transcription factor: ZNF668 (zinc finger protein 668)
